Gene set: abnormality of the phalanges of the 5th finger
Species: Homo sapiens
Database: Harmonizome dataset HPO Gene-Disease Associations
Description: Abnormality of the phalanges of the 5th (little) finger. (Human Phenotype Ontology, HP_0004213)
Link: http://compbio.charite.de/hpoweb/showterm?id=HP:0004213
Set type: phenotype
Association: gene-phenotype associations by mapping disease genes to disease phenotypes
Measurement: association by data aggregation

Genes (15):
- BMP2 (bone morphogenetic protein 2)
- BMPR1B (bone morphogenetic protein receptor type 1B)
- COL2A1 (collagen type II alpha 1 chain)
- GATA1 (GATA binding protein 1)
- GDF5 (growth differentiation factor 5)
- GJA1 (gap junction protein alpha 1)
- H19 (H19 imprinted maternally expressed transcript)
- HOXD13 (homeobox D13)
- MYCN (MYCN proto-oncogene, bHLH transcription factor)
- NOG (noggin)
- RBBP8 (RB binding protein 8, endonuclease)
- ROR2 (ROR family WNT receptor 2)
- RUNX2 (RUNX family transcription factor 2)
- TFAP2B (transcription factor AP-2 beta)
- WNT5A (Wnt family member 5A)
